establishment of endothelial intestinal barrier
Danio rerio, Gene Ontology annotations

The establishment of a barrier between endothelial cell layers of the intestine to exert specific and selective control over the passage of water and solutes, thus allowing formation and maintenance of compartments that differ in fluid and solute composition.

Identifier: GO:0090557
Parent terms: is a establishment of endothelial barrier
Aspect: biological process
Evidence codes: IBA biological aspect of ancestor

Genes annotated directly (2):
- tjp3 (tight junction protein 3): involved in, IBA
- tjp2a (tight junction protein 2a (zona occludens 2)): involved in, IBA
